# resorcinol

Organism: Homo sapiens
Source: DSigDB
Evidence: ChEMBL activity

Targets (1):
- CYP3A4 (cytochrome P450 family 3 subfamily A member 4): Potency 10000.0 nM
